# manchette

Organism: Canis lupus familiaris
Source: Gene Ontology annotations
Aspect: cellular component
Evidence codes: IBA biological aspect of ancestor; IEA electronic annotation

A tubular array of microtubules that extends from the perinuclear ring surrounding the spermatid nucleus to the flagellar axoneme. The manchette may also contain F-actin filaments.

Genes annotated directly (5):
- MEIG1 (meiosis/spermiogenesis associated 1): is active in, IBA
- ODF1 (outer dense fiber of sperm tails 1): is active in, IBA
- LOC486445 (RIMS-binding protein 3A-like): colocalizes with, IBA; IEA | located in, IEA
- SPMIP6 (sperm microtubule inner protein 6): is active in, IBA | located in, IEA
- SPEF2 (sperm flagellar 2): is active in, IBA | located in, IEA

Genes annotated directly: located in, IEA (10):
- DNAI1 (dynein axonemal intermediate chain 1)
- PPP1R42 (protein phosphatase 1 regulatory subunit 42)
- PACRG (parkin coregulated)
- IFT20 (intraflagellar transport 20)
- LZTFL1 (leucine zipper transcription factor like 1)
- CCDC181 (coiled-coil domain containing 181)
- STK33 (serine/threonine kinase 33)
- DRC9 (dynein regulatory complex subunit 9)
- SPAG17 (sperm associated antigen 17)
- STRBP (spermatid perinuclear RNA binding protein)

Identifier: GO:0002177
Parent terms: is a cellular anatomical structure; part of microtubule cytoskeleton
